Kinase: CDK5 (cyclin dependent kinase 5)
Species: Homo sapiens
Database: KEA3, Cheng.KSIN library
Content: kinase-substrate interactions compiled by Cheng and colleagues

Substrates (103):
ABI2, ADD2, AGAP2, AMPH, APBB1, AR, ASAP3, ATM, AXIN1, BCL3, CAMKK1, CBL, CDK2AP1, CDK5R1, CRMP1, CRY1, CSRP1, CSRP3, CTNNB1, CTTN, DAXX, DNM1, DNMT1, DPYSL2, DPYSL3,
EIF4A3, EPRS1, ETS1, EXOSC3, FGR, FZR1, HCLS1, HES1, HTRA2, HTT, IRF3, KLHL25, LIG1, LMTK2, MAP4K5, MAPK12, MAPK7, MAPT, MBNL3, MDFI, MDM2, MDM4, MEF2A, MEF2D, MLX,
MTA1, MYC, NEFL, NFAT5, NFATC4, NOS3, NR3C1, OTUD7B, PHB2, PIK3C3, PIP5K1C, PLD2, PMAIP1, PPARG, PPP1CA, PPP1R13L, PPP1R2, PPP2R1B, PRDM1, PRKN, PSEN1, PSMC3, PTK2, PXN, RAD51,
RAN, RB1, RBFOX2, RPA1, RPS6KA2, SMAD3, SMAD4, SMYD2, SNCA, SNUPN, SOX10, SRC, SRF, SRSF10, TLN1, TP53, TPPP, TRIM24, TRIP10, TSC22D4, UBE2A, VHL, VIM, XRCC1, XRCC4,
ZHX1, ZNF397, ZYX
